# Ganglioside GT1c (d18:1/16:0)

Organism: Homo sapiens
Source: Harmonizome dataset HMDB Metabolites of Enzymes
Set type: metabolite
Association: protein-metabolite associations by manual literature curation
Measurement: association by literature curation

Genes (39):
- PIGM (phosphatidylinositol glycan anchor biosynthesis class M)
- PIGS (phosphatidylinositol glycan anchor biosynthesis class S)
- PIGT (phosphatidylinositol glycan anchor biosynthesis class T)
- PLEKHA8P1 (pleckstrin homology domain containing A8 pseudogene 1)
- PLEKHA8 (pleckstrin homology domain containing A8)
- PIGO (phosphatidylinositol glycan anchor biosynthesis class O)
- PIGZ (phosphatidylinositol glycan anchor biosynthesis class Z (Gwada blood group))
- PIGB (phosphatidylinositol glycan anchor biosynthesis class B)
- PIGN (phosphatidylinositol glycan anchor biosynthesis class N)
- PIGQ (phosphatidylinositol glycan anchor biosynthesis class Q)
- PIGK (phosphatidylinositol glycan anchor biosynthesis class K)
- B3GALT5 (beta-1,3-galactosyltransferase 5)
- PIGG (phosphatidylinositol glycan anchor biosynthesis class G (EMM blood group))
- PIGW (phosphatidylinositol glycan anchor biosynthesis class W)
- GBA2 (glucosylceramidase beta 2)
- CD1A (CD1a molecule)
- GBGT1 (globoside alpha-1,3-N-acetylgalactosaminyltransferase 1 (FORS blood group))
- PIGC (phosphatidylinositol glycan anchor biosynthesis class C)
- PIGL (phosphatidylinositol glycan anchor biosynthesis class L)
- PIGV (phosphatidylinositol glycan anchor biosynthesis class V)
- CD1D (CD1d molecule)
- NPC2 (NPC intracellular cholesterol transporter 2)
- PIGA (phosphatidylinositol glycan anchor biosynthesis class A)
- CD1B (CD1b molecule)
- LBP (lipopolysaccharide binding protein)
- PIGY (phosphatidylinositol glycan anchor biosynthesis class Y)
- PIGF (phosphatidylinositol glycan anchor biosynthesis class F)
- CD1E (CD1e molecule)
- B3GNT5 (UDP-GlcNAc:betaGal beta-1,3-N-acetylglucosaminyltransferase 5)
- CD1C (CD1c molecule)
- PIGH (phosphatidylinositol glycan anchor biosynthesis class H)
- PIGP (phosphatidylinositol glycan anchor biosynthesis class P)
- PIGX (phosphatidylinositol glycan anchor biosynthesis class X)
- PIGU (phosphatidylinositol glycan anchor biosynthesis class U)
- GM2A (ganglioside GM2 activator)
- GLTP (glycolipid transfer protein)
- GLTPD2 (glycolipid transfer protein domain containing 2)
- CPTP (ceramide-1-phosphate transfer protein)
- GPAA1 (glycosylphosphatidylinositol anchor attachment 1)

Link: http://www.hmdb.ca/metabolites/HMDB12009
